Organism: Homo sapiens
Source: SynGO expert annotations, shown on human orthologs

Genes annotated directly (21):
- BSN (bassoon presynaptic cytomatrix protein): (Intact tissue, Antibody, Electron Microscopy) PMID 10340516; (Intact tissue, Antibody, Electron Microscopy) PMID 9679147; (Intact tissue, Antibody, Electron Microscopy, Confocal) PMID 9679147
- CTBP1 (C-terminal binding protein 1): (Intact tissue, Antibody, Electron Microscopy) PMID 22745816
- CTBP2 (C-terminal binding protein 2): (Intact tissue, Antibody, Electron Microscopy) PMID 15728193; (Intact tissue, Antibody, Electron Microscopy) PMID 22745816; (Intact tissue, Antibody, Electron Microscopy) PMID 11163272
- CTNNA2 (catenin alpha 2): (Intact tissue, Antibody, Electron Microscopy) PMID 8909549
- CTNNB1 (catenin beta 1): (Intact tissue, Antibody, Electron Microscopy) PMID 8909549
- CTNND1 (catenin delta 1): (Intact tissue, Cultured neurons, Antibody, Electron Microscopy, Confocal) PMID 12727444
- ERC1 (ELKS/RAB6-interacting/CAST family member 1): (Intact tissue, Cultured neurons, Antibody, Electron Microscopy, Confocal, Biochemical fractionation) PMID 12391317
- ERC2 (ELKS/RAB6-interacting/CAST family member 2): (Intact tissue, Cultured neurons, Antibody, Electron Microscopy, Confocal, Biochemical fractionation) PMID 12391317; (Cultured neurons, Antibody, Super resolution) PMID 29439199
- GUCY1B1 (guanylate cyclase 1 soluble subunit beta 1): (Intact tissue, Antibody, Electron Microscopy, Confocal) PMID 12388603; (Intact tissue, Antibody, Electron Microscopy) PMID 12388603
- IQSEC2 (IQ motif and Sec7 domain ArfGEF 2): (Intact tissue, Antibody, Electron Microscopy, Confocal) PMID 19811534
- NR3C2 (nuclear receptor subfamily 3 group C member 2): (Intact tissue, Antibody, Electron Microscopy) PMID 21179518
- OSBPL2 (oxysterol binding protein like 2): (Cultured neurons, Antibody, Confocal) PMID 36577376
- PCLO (piccolo presynaptic cytomatrix protein): (Intact tissue, Antibody, Electron Microscopy) PMID 21712437; (Cultured neurons, Antibody, Electron Microscopy) PMID 31959215
- PPFIA3 (PPFI scaffold protein A3): (Cultured neurons, Antibody, Super resolution) PMID 29439199
- RIMBP2 (RIMS binding protein 2): (Cultured neurons, Antibody, Electron Microscopy, Super resolution) PMID 27671655; (Intact tissue, Antibody, Super resolution) PMID 22174254
- RIMS1 (regulating synaptic membrane exocytosis 1): (Cultured neurons, Antibody, Super resolution) PMID 27462810; (Cultured neurons, Genetic transformation, Antibody, Confocal) PMID 27537483; (Intact tissue, Antibody, Electron Microscopy, Wide-field fluorescence) PMID 9252191
- RIMS2 (regulating synaptic membrane exocytosis 2): (Intact tissue, Antibody, Electron Microscopy, Wide-field fluorescence) PMID 9252191
- STXBP1 (syntaxin binding protein 1): (Intact tissue, Antibody, Super resolution) PMID 32494600
- SYDE1 (synapse defective Rho GTPase activating protein 1): (Intact tissue, Antibody, Super resolution, Confocal) PMID 20176924
- SYDE2 (synapse defective Rho GTPase homolog 2): (Intact tissue, Antibody, Super resolution, Confocal) PMID 20176924
- TSPOAP1 (TSPO associated protein 1): (Intact tissue, Antibody, Super resolution) PMID 22174254

Synaptic term: presynaptic active zone cytoplasmic component
Identifier: GO:0098831
Parent terms: under presynaptic active zone
